Organism: Mus musculus
Source: TFLink, small- and large-scale evidence (part 2 of 2)

Targets, continued:
Gzf1, Ash2l, Cdc7, Mios, Cpa6, Sgcz, Mrpl11, Shoc2, Pkdcc, Tars2, Haus2, Ube3a, Il4ra, Snx3, Selenof, Grhl2, Sacs, St8sia3, Onecut2, Zfp386, D2hgdh, Gatad2a, Slc12a2, Kif15, Med30,
Mgat1, Bmp7, Pakap, 2310033P09Rik, Vrk1, Nmb, Tspan14, Prr12, Cfap184, Tle1, Btbd7, Xab2, Tmcc2, Jazf1, Edn1, Sdf2l1, Or8k32, Fosb, Ubtd1, Gdf7, Aven, Commd1, Knl1, Actn3, Jpt1,
Fam181b, Wdr54, Eif4a1, Vps37a, Cops2, Ptdss2, Fancl, Actg1, Ttc41, Ighv1-85, Foxk2, Xpo5, Spata7, Pfkm, Zfp93, Mak16, Cpne5, Etl4, Sowahc, Isca1, Cndp2, Dab1, Fzd2, Atf1, Mrps31,
Rrp1, Ano10, Snip1, Rad1, Mdh2, Tut7, Elac2, Hmgxb3, Prr36, Rbl2, Gpr3, Emc1, Tsr1, Xtbd1, Rad18, Cdk2ap2, Cbl, Rabl3, Acp6, Sp2, Prelid1, Hipk4, Sap30bp, Serhl, Tamalin,
Clstn2, N4bp2l2, Nxf1, Ankrd55, Rbm34, Gnai2, Slc25a20, Pym1, Cd1d1, Mpzl1, Tcof1, Oip5, Pdia5, Upp1, Nipsnap1, Phf23, Hmg20b, Fasn, Hivep2, Rnf32, Sephs2, Bccip, Hic2, Stmn2, Rtf2,
Me2, Fbxl12, Lgi2, Sar1a, Utp14b, Tnfaip6, Dbp, Vcan, Faf1, Abca4, Mapt, Chd6, Zfp346, Clhc1, Plekhf1, Chka, Cpsf2, Ephb6, Slc4a1ap, Zfp113, Tram1, Klhl17, Htr1d, Mterf2, Tmem108,
Smad2, Mrps10, Cfap210, Cbx4, Srp68, Tbca, Ncoa2, Gprc5c, Cacybp, Srd5a3, Cenpi, Prdx5, Zfp65, Mnd1, Pin4, Ppp3r1, Zfp282, Zfp365, Glul, Harbi1, Smarca4, Ppp1r3c, Adam22, Pex10, Lin28a,
Srgap3, Slc30a5, Prdm11, Gm5784, Hydin, Tomm6, Usp12, Nt5c1a, Ighv1-82, Akap8l, Dennd11, Ube4a, Avil, Wdr77, Polr1a, Prepl, Abca6, Mkrn3, Crocc, Psma7, Siah3, Palld, Igkv2-112, Mms19, Ppil6,
Sgpp1, Pfkfb3, Cd164, Scd1, Mast3, Ino80b, Zfp13, Ell2, Cttnbp2nl, Ppm1d, Bcl2l12, Atf7, Mtrf1l, Rab14, Sc5d, Maml2, Vwa8, Gtf2h3, Nup188, Hjurp, Pdcl, Ing4, Gjb3, Dnajc21, Znhit3,
Ccdc184, Tox4, Zfp524, Tmem135, Dnttip2, Zeb2, Frg1, Spock1, Mex3b, Itgbl1, Hibch, Mdn1, D5Ertd579e, Acbd7, Ercc4, Fxn, Nol12, Per1, Abtb2, Brd8, Ppip5k1, Trappc9, Klhl23, Tmed10, Mapk8,
Ccnd3, Ext1, Tut1, Drc1, Spata4, Mief1, Pus1, Peg12, Fancc, Stx2, Slc12a6, 1810062G17Rik, Unc13b, Mrps14, Zfp60, Pou4f1, Intu, Abcf2, Csnk1g1, Zfand5, Setbp1, Kctd12, Immt, Dop1b, Thoc6,
Hectd1, Rmnd5b, Zw10, Sqor, Dync1h1, Gbx2, Soat1, Gm5444, Gpr153, Sinhcaf, Fam181a, Zfp1008, Agfg2, Itpr1, Zbtb5, Rab5b, Ppp1r14b, Surf2, Psat1, Exosc1, Cant1, Tmem53, Crem, Rab23, Dph6,
H2ac13, Pnldc1, Sf3b4, Meaf6, Tmem201, H2ac6, Zhx1, Btg3, Txndc5, Ube2e3, Wdpcp, Ccdc88c, Trub1, Akap11, Ccdc150, Ddias, Fez1, Mark3, Suox, Stt3b, Nkain3, Ccny, Extl2, Ube2g1, Bnc2,
Hoxb1, Plekha4, Naca, Pum1, Abca3, Zbtb17, Fam236d, Disp3, Pitx1, Ric8a, Gng2, Kctd3, Gfod1, Strip1, Tmem168, Alms1, Sh3bgrl2, Rbm19, Arhgef1, Kremen1, Fam193a, Atp9b, Ppp1r1b, Apbb3, Vmn1r213,
Xpot, Best1, Strip2, Rccd1, Fbxl3, Rbpj, Btbd6, Rras2, Surf6, Tmem167b, Gm37988, Cckar, Acot13, Zfp598, Ighv1-9, Pla2g2d, Prpf40b, Cep68, Fam20b, B9d1, Aurkb, Bcl9, Cabyr, Hat1, Fam161a,
Dst, Mrc2, Rps29, Znrf1, Etv3, Larp7, Ccdc146, Abhd17a, Ssbp2, Alkbh7, Or5t9, Tcf3, Mark1, Dhx33, Anapc10, Socs2, Gabarap, Rpain, Smim29, Tmem126b, Baz1b, Igkv2-137, Gm14325, Ube3b, Spry4,
Rpl13a, Nceh1, Strit1, Secisbp2l, Sppl3, Zfp791, Dffb, Dnaaf3, Exo1, Sult4a1, Dstyk, Amph, Utp25, Ralgapa2, Fnta, Fau, Sugp1, 4930550C14Rik, Lysmd1, Ranbp17, Nans, Ntmt1, Gne, Zmynd8, Ppp2r1a,
Srrm2, Cct5, Coq2, Elavl4, Ralbp1, Coil, Adamts17, Rgp1, Atp6v1b2, Polk, Cryz, Tnrc6c, Poglut1, Sharpin, Ptp4a3, Dcp2, Ca10, Asic2, Adam9, Avpi1, Cyb5r1, Rtraf, Ptbp3, Sapcd1, Aldh9a1,
Scpep1, Mettl28, Atp6v1c2, Sh3gl3, Sema3f, Nkiras2, Zcchc10, 5730522E02Rik, Klhdc10, Rmnd5a, Nudt4, Nfe2l1, Rfx2, Tmem198b, Kdm4a, Abcf3, Gpr21, Orai1, Vmn2r30, Cachd1, Ambra1, Egfem1, Tfpt, Ppia, Smg5,
2010315B03Rik, 4933430I17Rik, Cxxc5, Gatad2b, Zfp935, Ostm1, Orc1, Zc3h7a, Fem1a, Arvcf, Phkg2, Dusp19, Sema6a, Aimp1, Zdhhc5, Lyrm1, Trim17, Shisa7, Rbm17, Zfp706, Xrcc6, Otulin, Sox12, Ercc6, Usb1,
Hip1, Zmiz2, Tusc3, Txnl4a, Actr5, Gde1, Grin2b, Use1, Zfp592, Hoxa9, Stk39, Ehmt1, Prkrip1, Slc5a11, Atp5mg, Strn3, Cdk5, Mprip, Jag2, Akap13, Snai1, Rps6ka3, Alkbh5, Ccdc42, Cox6b1,
Nudt1, Ndc80, Adnp2, Eif3m, Map2k4, Med31, Eda, Trim62, Tmem87b, Hoxd3, Pigt, Pcyox1, Map2k5, Actb, Pcnx2, Rnf167, Zfp398, Nelfcd, Dedd2, Lhx9, Cenpv, Adgra2, Sys1, Zfp667, Hdhd2,
C1galt1, Cdipt, Mtmr11, Rprd2, Mlc1, Tmem41b, Atxn2, Camk2n2, Ebpl, Eif5b, Atraid, Opn3, Cnih4, Elp6, Arpc5, Ppp1ca, Ndufv2, Dlst, Kbtbd3, Cntd1, Trappc5, Nup54, Anln, Mlx, Rbm12b2,
Maf1, Cox18, Pcnt, Ascc3, Polr1d, Snrpd3, Bckdha, Pot1a, Gabrb1, Cfap52, Zfp568, Ctu2, Rpl7l1, Pigz, Cpsf6, Trrap, Slc25a45, Cep89, Map4k4, Rpusd2, Hspa14, Mcm4, Prickle1, Dad1, Gdpd5,
Cntnap2, Trim37, Mettl18, B2m, Ttll12, Mad2l2, Kifap3, Kank2, Zfas1, Alyref, Ldlrad3, Eci1, Ykt6, Pygo2, Chek2, Rnpc3, Timm44, Eps15l1, Slc39a3, Aldh1a7, Myl4, Skida1, Sacm1l, Trpc4ap, Ado,
Ccnb1, Nol7, Ptrh1, Apcs, Gga3, Poli, Usp44, Isg20l2, Cisd2, Mgat4a, Telo2, Ccdc163, Adgrb3, Mapk1ip1, Gpm6b, Pde12, Cdc25b, Vipas39, Mboat7, Xkr7, Pcna, Pms2, Castor2, Drc10, Akap5,
Ttll4, Nf1, Lrp10, Epdr1, Gas2, Necap1, Mcm8, Rap1b, Mynn, Commd4, Zfp637, Ing1, Angptl2, Gtf2h1, Gltp, Abhd13, Zfp790, Slc25a18, Rbm12b1, Baz1a, Rgs13, Eef1d, Cdk13, Evi5, Nfkbid,
Plekhh3, Dus2, Pnpla6, Slc38a7, Dbnl, Med29, Lca5, Kpna6, Pierce2, Jtb, Mtmr2, Rpl7a, Abhd14b, Dnal4, Sall4, Fbxo47, Klhdc2, Lmo2, Ppp4c, Anp32a, Ccpg1, Lipa, Wnt5b, 4933427D14Rik, Pitpnm2,
Zfp90, Msh5, Rab11b, Marchf8, Ell, Acadsb, Zfp944, Kdm4c, Igfbp4, Brca1, Polg2, Stag3, Stx6, Plat, Gm10384, Aurka, Lamb3, Alg9, Kncn, Cct4, Enpp3, Dnaaf19, Rfx3, Wdr7, Scamp2,
Ctsb, Maml3, Prkag1, Galnt9, Hddc2, Hook2, Hnrnpu, Ddah2, 4930535I16Rik, Gm11042, Gpm6a, Exoc6b, Nolc1, Zfp446, Atosa, Trim2, Cspp1, Impact, Asic5, Bpgm, Nup43, Mal, Mex3c, Ccdc50, Focad,
Cep78, Xrcc2, Arl6, Smarcb1, Napa, Rsph3a, Pcdhb6, Csnk1g3, Tmem229b, Psmb5, Mbtps1, Coq8b, Efhd2, E2f4, Maml1, Ints12, Snx14, Ankrd37, Ppp1r8, Aspm, Nae1, Mcoln1, Ptges, Pacsin2, Gm4791,
Ier5l, 3110001I22Rik, Garin5a, Ndufs8, Abl1, Zfp369, Tent4a, Rps6ka2, Sema6d, Hadh, Prdx3, Tdp2, Rnd2, Rab11fip2, Ndufa8, Psmc2, Swi5, Magi2, Hdac4, Ndufa11, Slc16a3, Plxna2, Tigd2, Rsrc1, Txndc16,
Slc60a2b, Marchf1, Afg2a, Uri1, Gys1, Bpnt1, Cacng2, Nploc4, Ndrg3, Erap1, Smyd4, Txn1, Dnajc17, B4galnt3, Rabl6, Zbtb22, Tpbg, Ighv1-64, Rpe, Pcsk7, Pecam1, Ybx3, Zranb3, Mtnd2, Riox2,
Gpd2, Nr4a3, Drd1, Zfp174, Paip2, Zc3h12b, Tmem80, Ube2f, Crebrf, Capza2, Mbd6, Mrps28, Slc25a25, Wfs1, Ankrd39, Mfap1b, Bach1, Snrnp200, Armc8, Maf, Exosc5, Gm10722, Yipf1, Grin1, Tmub2,
Rab2b, Polr1has, Fiz1, Tmbim4, Tfb2m, Hif1a, Morc3, Ctnnd1, Eif4enif1, Igsf5, Slc35e4, Gnl1, Etv6, Gspt1, Ercc2, Prdm1, Gm10717, Stag1, Akap8, Nek11, Camk2a, Zc3h6, Arhgap26, Gse1, Kmt2b,
Ssrp1, Ptpn22, Trp53bp1, Tasor2, Letm2, Ube2t, Mastl, Ap3s2, Stam, Hmgb1, Fras1, Pcid2, Uchl5, Guf1, Gss, Tlx3, Fbxl18, Rb1cc1, Hs2st1, Per2, Itgb3bp, Rnasel, Tmem45a, Herpud2, Spag7,
Zc3h10, Onecut1, Naa50, Arhgap18, Terf2, Slc9a1, Tmem128, Cbr1, Tex14, Mettl22, Tpm4, Hivep3, Pola2, Ap1g1, Emilin3, Pkib, Epo, Trip4, Pik3c3, Acbd5, Ppp1r36dn, Angpt1, Ctnnb1, Lamtor4, Ca3,
Gpd1l, Igsf3, Gpatch3, Tmem14c, Eif4a3, Alkbh1, Enah, Metap2, Mpv17l2, Ca11, Spag6, Cfap69, Utp18, Cfap65, Mtmr14, Atl2, Dgke, Zfp40, Nemf, Map2k7, Mettl25b, Tmem39b, Pigc, Mrpl17, Cables2,
Rgma, Rmi1, Chrm3, Srf, Trpm3, Nubp1, Stk40, Pcf11, Ulk2, Scml4, Mrpl15, Cdkn1c, Pitrm1, Batf2, Emb, Slc38a3, Tut4, Rps6kl1, Ap3m1, Gm28051, Hacd2, Hmbox1, Rps14, Iqcc, Ak2,
Dpm1, Gaa, Dph3, Dcp1a, Dcun1d4, Odad3, Osbpl8, Hars1, Sntb2, Slco5a1, Cd151, Gm12258, Pipox, Myl12b, Hps1, Mxd4, Ttc34, Glipr2, Large1, Naga, Ran, 4930519P11Rik, Nsrp1, Cwc25, B9d2,
Chaf1a, Ubc, Alg1, Map3k7, Ndufb5, Lemd1, Spink10, Slc52a2, Otud3, Dusp6, Spa17, Trio, Klc2, Rnf38, Neurog1, Sccpdh, Ikbip, Rcan2, Dclre1a, Fndc3a, Spring1, Hexb, F8, Samm50, Slx9,
Dpysl3, Cep97, Ubr1, Ppp1r7, Cdh6, Atl1, Fam8a1, 4930555F03Rik, Pcdh8, Ciao2b, Rsl24d1, Acsl1, Atxn7l1, Yes1, Sack1f, Sema6b, Dll1, Nacad, Mllt3, Mrps33, Or8k18, Etv5, C1rb, Anp32b, Tm7sf2,
Puf60, Ecm2, Lrig2, Aldoa, Znhit6, Ift57, Rnf187, Ptpn4, Ints10, Zfand3, Slc4a4, Pggt1b, Bcs1l, Vamp2, Cdca3, Rock1, Pbx3, Synm, Tcf25, Rufy3, Cln3, Rif1, Cfap144, Slx4, Htr2b,
Nat8l, Atp5if1, Rreb1, Armc10, Cntrob, Idh3g, Col25a1, C1ra, Arsk, Golph3l, Rnf170, Fbxo3, Mrfap1, Dnajc13, Tpbgl, 2610008E11Rik, Triobp, Eif2b1, Galns, Gm20390, Nr1h3, Ncln, Gpr180, Zic4, Asgr1,
Nhsl1, Dguok, Afg3l1, Ubn2, Uvrag, Acsf2, Lrwd1, Pot1b, Kdm7a, Rnaseh2a, Asb15, Ofd1, Itpkb, Lrig3, Sar1b, Ncf4, Klhl28, Hpn, Rdm1, Mrpl32, Bod1, Faim, Glrx5, Anp32e, Fbxl8,
Celf3, Xrcc4, Ermn, Sdc2, Tsc22d2, Atp5pf, Wdr6, Zbtb7a, Crtc3, Eif4g2, B3gat3, Mfap3l, Atp6v1g2, Gemin7, Zbtb38, Trmo, Ascc1, Nrarp, Zfp91, Vhl, Ror2, Lix1, Pink1, Zdhhc21, AW146154,
Nt5c3, Trip11, Mecom, Apc, Tmem245, Emsy, Ccdc171, Cmtr2, Paxbp1, Slc30a9, Fbxo34, Dgkd, Rubcn, Aste1, Adgra1, Igf2r, Naxd, Dpy30, Ube2q2, Recql4, Gm11084, Mbnl2, Apela, Fbxo16, Hoxa10,
Moap1, Abi1, Pde8a, Elapor2, Scn8a, Cdk6, Cyp4f13, Uba1, Zcchc14, Trnt1, Nfkbie, Yif1b, Eif2ak1, Jun, Zfp507, Ubxn8, Naa15, Kcnt2, Gapdh, Sez6l2, Mid1, Tedc1, Zfp882, Mcts1, Rab11fip1,
Gan, Zfp672, Ighv1-20, Pop4, Kcnk5, Fuz, Fosl2, Dnajc24, Oxnad1, Jmy, Zfp367, Rps27a, Tmem179b, Izumo1r, Nxph1, Drg1, Ptgr2, Fzd4, Arhgap17, Coa3, Proser1, Pde4dip, Cadm3, Timcc, Rusc2,
Rsl1d1, Nufip2, Inppl1, Nap1l4, Slc39a6, Dleu7, Pygb, Alad, Mrpl2, Pcyt1b, Kidins220, Thyn1, Zfc3h1, Atp5mc1, Bloc1s5, Ssu72, Prr15l, H2ac22, Tspoap1, Pate10, Cd244a, Srm, Cep70, Snrpb2, Nsg2,
Tmf1, Mrpl12, Sipa1l2, Ccdc174, Unc13a, Klhl32, Eml1, Pde2a, Nck1, Iars1, Eef1akmt2, Fmn2, Xrcc5, Serac1, Snapin, Spsb2, Abcb1b, Tmeff2, Bet1, Fads6, Uqcrh, Rfc4, Mycn, Mvb12b, Aldh1a2,
Ppt1, Cdh19, Polq, Hikeshi, Ube2w, Prdm10, Yrdc, Pomp, Tfe3, Ssbp1, Fancd2, Ramacl, Pnpt1, Bloc1s1, Tcerg1l, Btf3l4, Golga2, Cep128, Rplp1, Siah2, Nfyc, Ipo7, Mrps22, Arid5b, Ric1,
Ccn1, Zmat5, Rem2, Mrpl21, Rhpn2, Mtln, Mbd4, Trp53rka, Slco1a6, Otud4, Mrpl41, Cdc34, Casp7, Mapkbp1, Rhov, Tmeff1, Aldh3a2, Gjc1, Stx4a, Atxn2l, Zfp160, Coq10b, 4933406P04Rik, Ubqln4, Cnot7,
Gtf3c1, Pi16, Myo3b, Neu1, Fbxl4, Topbp1, Zfp128, Dnajc9, Lmnb1, Neurl1a, Gucy1a2, Phf8, Large2, Satb1, Avl9, Mt-Cyb, Cript, Banf1, Impdh2, Nhlh1, Ctnna1, Atat1, Cic, Septin7, Abhd10,
Slc25a12, Arhgef26, Dux, 1600014C23Rik, Unc50, Abcc5, Nudt5, Asns, Naprt, Zfp24, Nprl3, 3300002I08Rik, Tollip, Commd10, Rnf44, Nsmce3, Vps11, Tusc2, Hsp90ab1, Ring1, Dclk1, Gpr146, Psap, Dync1li2, Prpf4,
Sirt6, Ddx18, Bcl6, Dync1i2, Stat3, Dusp3, Bcl2l11, Smarcc2, Cdc123, Gnb4, Bcas3, Slc9a2, Tagln3, Pex5l, Rpp14, Pdxk, Bahcc1, Nr2c1, Tmem256, Sav1, Celsr2, Fkbp7, Trpm8, Tor1aip2, Ralb,
Cnot11, Fut8, Ttll1, Cyren, Suclg1, Mien1, Kif26a, Zbtb3, Usp8, St7, Rbm7, Gm12830, Krtap14, Cfap74, Ralgps2, Tbc1d10c, Nufip1, Rgs9, Gtpbp4, Adprs, Dhodh, Pfdn5, Noc4l, Tbc1d10b, Zbtb6,
Frat1, Rbm8a, Apip, Nfkbiz, Tph2, Pip4k2a, Snx15, Nup50, Acap3, Vps72, Tg, Mns1, Fbxw8, Taok1, Rhbdd1, Klf4, Gsk3a, Spindoc, Zc3hc1, Dhx8, Lhx2, Zfp266, Ift122, Tomm70a, Cfap61,
Qdpr, Atf6, Pcgf1, Loxl1, Nrg4, Cmc4, Tecrl, Man2b2, Atf3, Smarcd3, Nt5m, Asic4, Xrcc1, Bmpr1b, Cilk1, Nap1l2, Caml, Endod1, Sned1, Smim12, Ighv1-47, Comtd1, Ythdc1, Gad2, Erbb3,
Extl3, Opa3, Babam1, Nid2, Gphr, Wac, Adcyap1r1, Tmem64, Zfp606, Tex21, Cntn6, Ywhag, Galnt2, Kctd10, Golm2, Abcd2, Cept1, Zfp493, Oxsm, Rac1, Ap5b1, Ints11, Kcnh2, Zfp41, Grik2,
Pigs, Prrt4, Serpinb8, Pdss2, Ccdc32, Spata31d1b, Zzef1, Btbd9, Qpctl, Brms1, Prokr1, Rbbp6, Tmem165, Ankle2, Gm49342, Pcmt1, Eral1, Cenpf, Map3k8, Smap1, Zfp777, Ufsp2, Smpd3, Sapcd2, Kifc5b,
Btbd10, Abtb3, 4931429L15Rik, Pkm, Nap1l1, Rufy1, 2310003L06Rik, Lrrc57, Tmem107, Phkb, Nr1d1, Ubqln2, Tln1, Mbnl1, Tcim, Cntn4, Zfp212, Rnf220, Map1a, Yipf3, Bcl2l2, Sema3d, Elapor1, Mypop, Dhx16,
Nrp2, Uxs1, Krt6a, Hspa9, Msi2, Nsmce4a, Laptm4a, Mafg, Mgst3, Etv1, Gm10406, Lsm10, Ngly1, Ptpn9, Kcnn2, Golgb1, Kif5c, Lingo1, Hc, Insc, Heatr5b, Rpap2, Xylt2, Abhd18, Sart1,
Igkv1-132, Caprin1, Ttc21a, Psme1, Stard9, Sos1, Gzmk, Fgd4, Ubl5, Umps, Capn15, Pla2g6, Lama4, Ankzf1, Mtch1, Hace1, Slc25a53, Phb1, Ndst3, Rad9b, Dffa, Uckl1, Atad1, Zfp64, Prrg4,
Hnrnpl, Shox2, Snx17, Dap, Sgcb, Ccdc28b, Psmd7, Usp45, Mief2, Pla2g4a, Fig4, Smim19, Dynlrb1, Abhd2, Ubap2, Mis18bp1, Slco4a1, Asf1b, Ahdc1, Snx8, Eif5, Pdgfra, Eloc, Tmem38a, Cdca4,
Rasl11a, Tmem229a, Zkscan14, Hspa2, Ptrh2, Plcl1, Cd24a, Tlnrd1, Zbtb8os, Eif2b4, Dbi, Fam234a, Mrpl55, Tmem63b, Tcta, Ppp1cb, Slc6a6, Ccdc40, Zbtb18, Uqcc4, Nfkbil1, Ints7, Gm3453, Nisch, Myc,
Arhgap21, Hk2, Acer3, Sirt7, Phtf2, Rnf10, Lsm1, Cebpd, Ccdc60, Plcb1, Atg13, Smcr8, AY074887, Grip1, Cpsf3, Tmem123, Gabra2, Naa16, Mdm2, Arfgef3, Pabir1, Rpl28, Nr3c2, Rwdd3, Vamp4,
Wdr41, Nras, Nos1, Col26a1, Ypel4, Map7d2, Prkar1b, Itsn1, Oas1c, Ighv1-76, Tet3, Bag6, Ccdc62, Ess2, Itga6, Polr3e, Nuak1, Zfp444, Ssbp4, Zwint, Plscr3, Iqcg, Zfp120, Gm3625, Slc72a1,
Gbf1, Kpnb1, Zfp747l1, Zkscan17, Irf9, Bri3bp, Nub1, Fubp3, Uqcr10, Tnc, Casz1, Bmal2, Atg2a, Snhg11, Gstm7, Clk1, Sycp2, Kcnc1, Smim7, Snn, Med13, Lipg, Dis3l, Ssna1, Chd7,
Stoml1, Yme1l1, Mis12, Spdya, Ndor1, Gucd1, Cbx6, Cdk7, Cers1, Polr2h, Lgals8, Lrpprc, Krtap9-22, Ppm1e, Rap2a, Btrc, Tmem69, Ilf2, Lias, Sertad2, Pnpla7, Id2, Clk3, Ccdc85c, H2bc7,
Vapa, D430041D05Rik, Lars2, Mon1b, Rnf123, Sdhb, Tial1, Arl15, Golga5, Thap7, Draxin, Edc4, E2f8, Por, 4930519G04Rik, Ewsr1, Cops8, St3gal5, Vmn1r199, Fem1c, Dlgap1, Yjefn3, Numb, Mmadhc, Tradd,
Cyb561a3, Zfp219, Tcea1, Rbm5, Cited1, Alg6, Nav2, Zfp184, BC034090, Bnip1, Ndufb7, Ciz1, Med25, Eif4e2, Vwa3b, Mcat, Hax1, Commd9, Diaph1, Schip1, St7l, Map2, Csmd3, Zfp960, Hps3,
Rc3h2, Kdm3a, Nanp, Ermard, Mterf4, Timm13, Rps12, Adgrl3, Pla2g12a, Klhl18, Nrl, Mtfr2, 4930522L14Rik, Ccl25, Zfyve19, Dctn3, Ddhd2, Ptprd, Aagab, Slain1, Agl, Nrf1, Dazap1, Serinc5, Anks1b,
Usp21, Vars1, Actn1, Tcp11l2, Aplp2, Cadm4, Exd1, Dnah9, Cluh, Vma21, Zfp455, Wdr45b, Gna13, Madd, Slc20a1, Ttc21b, Xrcc3, Vdac1, Dhrs11, Mrpl48, Ppp1r21, Trim44, Pou6f2, Rftn2, Pgap1,
Cnot6l, Cdk2ap1, Chl1, Rps28, Tmem106b, Fam167b, Galntl6, Nop10, Nup35, Pnpla3, Glb1l2, Stx18, Dlgap2, Tspan13, Dnajc4, Zkscan2, Scp2, Nrep, Slc1a3, Rln1, Coro1b, Spns1, Dennd1a, Rab11fip5, 4930404H24Rik,
Taf9, Ireb2, Banp, Or52ab7, Irf2bp2, Arrdc3, Traip, Imp4, Saxo2, Agmo, Senp3, Lurap1, Srsf5, Dlx1, Ntrk2, Uqcrq, Ift52, Prodh2, 3110070M22Rik, Rps25, Gas7, Smu1, Clvs1, Tsacc, Cpa2,
Tnfrsf22, Hspa8, Rpl38, Sdhaf3, Samd15, Pde4d, Ahcyl1, Zscan20, Trex1, Dap3, Cited2, Golt1b, Flot1, Trp73, Gtpbp8, Acbd4, Ctdsp1, Mettl8, Slc25a19, Gemin6, Ndufa10, Slc2a8, Syt2, Wtap, Lurap1l,
Tbcd, Sp140l2, Sgf29, Borcs6, Ttk, Ap1s2, Ttyh2, Cbarp, Lancl2, Sec16a, Oga, Ndufs6, Atp5mf, Reps1, Manf, Tpm1, Togaram1, Ddx23, Ifna16, Camsap1, Map3k6, Nat10, Ncam1, Rbm12, Kctd20,
Pkn1, Zranb1, Tac1, Ca7, Mrpl50, Gabarapl2, Bhlha15, Lpin2, Minar2, Psmb6, Dnali1, Myo5b, Dok6, Letmd1, Zcchc7, Mettl14, Ibtk, Trp53inp1, Slc31a2, 4930558K02Rik, Usp1, Eml5, Fam110b, Hsp90aa1, Filip1,
Asb4, Hsf1, Arf2, Rtl6, Tulp4, Fam117b, Fbxo33, Stxbp5, Pafah1b2, Oard1, Naa30, Dchs1, Ccdc47, Ing5, Rnase4, Akna, Fscn1, Zeb1, Nudt18, Atosb, Khsrp, Cope, Ppib, Slc2a1, Gins1,
Tshr, Phf3, Ush2a, Tesk2, Atp5f1d, Dkc1, Zfp202, Tma7, Psmf1, Zfp825, Prkcb, Ninl, Ighv1-67, Taf1a, Zfp213, Mrpl27, Copg2, Spmip8, Rpl6, Tiam1, U2af1, Klhl5, Patz1, Zfp68, Gm10549,
Vwf, Gemin4, Zc3h14, Dis3l2, Brd4, Igf1r, Cdkal1, Klf3, Asb6, Mettl25, Frmpd3, Tubgcp6, Lpcat3, Nol10, Pitpnc1, Sucla2, Tmem161a, Tfdp2, Tia1, Pigf, Arhgef9, Utp11, Ormdl1, Serinc1, Ccdc77,
Ccdc28a, Akap10, Macrod2, Rdh11, A930002H24Rik, Bco1, Camkmt, Eif1ad, Ak9, Ddr1, Pdcd6ip, Tbl3, Fabp7, Hs1bp3, Far1, Thap12, Usp36, Asxl3, Ptprr, Nectin1, Prkar2a, Csnk1e, Cdca2, Ece2, Ift140,
Szt2, Bola2, 4930544L04Rik, Tmem175, Coasy, Pnn, Zfyve26, Setd7, Cpm, Ndfip1, Cdr2l, Oaz2, Map1b, Trp53bp2, Ptov1, Sertad4, Mcc, Abhd12, Vstm2a, Zfp521, Tmem11, Gpr37, Acaca, Usp22, Nif3l1,
Hectd3, Nnt, Trib3, Ly6e, Tead2, Igkv8-28, Tnfrsf14, Miga1, Mfsd1, Lmna, Zfp729a, Vamp1, Trim36, Ptges3l, Erc1, Rpl15, Sub1, Ptma, Zfp622, Nol9, Hes6, Ndufaf3, Vat1l, Mapre3, Phf19,
Pin1, Ccnk, Sin3a, Ccdc167, Tub, Mafa, Trappc2b, Dennd2c, Rbm25, Snrpg, Kif16b, Ubxn7, Limch1, Clasp2, Dhrs13, Golim4, Ints5, Klhl15, Fbf1, Plekha1, Grin2c, Ttll9, Lmtk2, Cenatac, Sdcbp,
Cwf19l2, Entpd6, Dusp4, Cep83, Atmin, Slit2, Ythdf1, Ppp2r3d, Mertk, Xpnpep1, Crbn, Ap2b1, Fancf, Ighv1-34, Tafa1, Abce1, H2bc3, Acox1, Sugct, Cmtr1, Tlcd2, Eeig1, Tbc1d9, Dynlt4, Cyth3,
Phf20, Drc11, Fbxo42, Tmsb4x, Myo1b, Ninj2, Ptprz1, Xrra1, Igkv9-123, Ddx49, Josd1, Cenpc1, Dll4, Zfp668, Vamp3, Dlc1, Xkr4, Cenpt, Mapk6, Smc4, Dtwd2, Zfp953, Trmt5, Nfat5, Endov,
Wwc2, Sgo1, Ighv1-66, Sgce, Ammecr1l, Usp39, Dnah7b, Tuba1a, Wdr47, Nes, Rerg, Exoc5, Mrpl20, Polr2m, Aspscr1, Uros, Nsun6, Tsen34, Fam53b, Rabgap1l, Flna, Tigd5, Sigmar1, H2ac11, Tube1,
Slc26a8, Plin5, Retreg2, Frs3, Chchd1, Esyt1, Egln2, Cdk5rap1, Prcc, Psmd14, Bloc1s3, Sp4, Zcchc2, Katnb1, Heca, Zbtb11, Zfp148, Fam219a, Fam174c, Ube2l6, Tmod3, Golga7, Sppl2b, Nop56, Yipf4,
Rpl10a, Lrrk1, Abcc10, Agbl3, S1pr2, H2ac25, Dpy19l2, Ephb2, Sra1, Stim2, Scaf8, Lrrtm3, Nphp1, Rpl27, Enkd1, Adk, Srsf1, 2610318N02Rik, Il3ra, Zfp3, Sct, Gpr17, Hemk1, Ndufb8, Rps6kb2,
Fam120b, Dnm3, Naa12, Tmx1, Ubfd1, Lrrc4c, Bpifb5, Or6z7, Nkapd1, Jmjd6, Deaf1, Arl6ip6, Coq3, Ltbp1, Frzb, Trmt1, Cep135, Mks1, Hsd3b7, Myt1l, Rab24, En2, Rpl41, Slc4a8, Herc2,
Nsl1, Pbx4, Ptpa, Lnpk, Urod, Ift88, Med27, Vrk3, Akt2, Ddx59, Bglap3, Snca, Lztfl1, Rb1, Pheta2, Nagpa, Coro1c, Efcab11, Gabpb1, Kdm8, Faxc, Eif2b2, Rpl24, Yeats4, Kdm1b,
Slc35h1, Tnfaip8l1, Zfp286, Acacb, Sh3bgrl3, Dcaf8, Camk2d, Oas1b, Cstdc2, Abhd14a, Clca4b, Dbt, Gm20696, Abr, Ccnt1, Ccdc107, Bicd1, Yaf2, Pidd1, Tdp1, Trpt1, Dnajb4, Flywch1, Slf2, H2ac7,
Gcnt2, Ptcd3, Tdrp, Ntm, Aph1a, Vcp, Tnfaip1, Lix1l, Ttc17, Mims2, Rmp64, Slc22a15, Zfp707, Rpl18, Plxnd1, Zik1, Lsm2, Lgmn, Srsf6, Cdpf1, Kctd7, Lcmt2, Ube2r2, Atf4, Pcdh1,
Josd2, Pkp4, Map3k3, Kansl2, Dnajb6, Sumo3, Kansl1, Peli2, Pomgnt1, Teddm2, Tepsin, Pag1, Gnb1l, Usp11, Enpp2, Gm20695, Tpp1, Aldh16a1, Fktn, Epha7, Nasp, Fblim1, Ncbp1, Gdap1, Galk2,
Nfyb, Ift46, B3galt4, Tmc7, Lemd2, Phb2, Rpl37a, Spatc1, Aifm1, Slc39a9, Rpl26, Rer1, Slc35a5, Ighv1-71, Zbtb34, Tax1bp3, Flvcr1, Mdc1, Plxnb1, Ggcx, Pcnp, Gm16253, Ttn, Hexim1, Gm42957,
Aunip, Prrc2c, Dolk, Mbd3, Psen1, Carns1, Ccnd1, Canx, Pstk, Gtf2h5, Ttc39d, Zfp46, Rgs7bp, Uap1l1, Wdfy1, Pex1, Scrn2, Ypel5, Ccdc69, Hspa5, Surf1, Cox11, Sdha, Morn1, Epm2a,
Cdkn2d, Churc1, Dnajc7, Armh1, Rrp36, Pard3, Thbs3, Gem, Dpy19l1, Pdlim1, Elovl5, Ints6, Kif20a, Copz1, Kdm2b, Zfp407, Trit1, Amotl2, Clcc1, Ralgps1, Katnal2, Cercam, Pcdh11x, Vmp1, P2ry12,
2810408A11Rik, Mycbp, St8sia4, Hnrnpk, Slc22a12, Ogt, Slc25a51, Ncf2, Mtnap1, Vps52, Plod3, Atg9a, Lars1, Cdk19, Primpol, Eomes, Pgp, Abcg1, Errfi1, Cblb, Odc1, Arl8b, Faf2, Aip, Cog6,
A530084C06Rik, Tmpo, Yipf5, Tma16, Pex13, Ddx27, Actr6, Sdccag8, Arb2a, Fgl2, Ngdn, Cenpb, Ubiad1, Prpf18, Nat2, Ermap, Reln, Snrnp70, Ep400, Klf9, Mgat5, Vopp1, Rap1gds1, Slc25a36, Mrpl57,
Dicer1, Synpr, Chmp5, Wbp4, Hsd17b4, Arhgap24, Zfp58, Foxp1, Ccdc159, Adh5, Zbtb41, Ggnbp1, Ptdss1, Cd2bp2, Traj32, Sulf1, Phf20l1, Serpinb5, Ap1s1, Rgs9bp, Mcts2, Zfp612, Mettl23, Gnpat, Tnpo2,
Commd2, Dll3, Ehf, Zfp105, Rps19bp1, Znfx1, Adgra3, Ccser2, Rnf169, Tvp23b, Dnai2, Dcun1d3, Mpped2, Nmral1, Pals1, Ugp2, Napb, Zfp560, Tanc2, Zfyve27, Herpud1, Lrp8, Slc1a5, Mat2a, Pold3,
Morf4l1, Naa35, Yars1, Ints6l, Them6, Polb, Nkiras1, Spata31e2, Ang, Hdac11, Celf1, Eya3, Eif2s1, Selenot, Rnf130, Tex26, Lpar1, Nox4, Lonp2, Zfp846, Recql5, Pcdh18, Angel1, Inpp1, Mettl2,
Fam174a, Nedd4, Mad2l1bp, Trub2, Grk4, Bbx, Snrpb, Nme1, Stx8, Ino80, Rnf5, Shcbp1l, Map4, Dmxl1, Tab2, Zdhhc17, U2surp, Lyrm7, Saraf, Clcn5, Prcp, Pagr1a, Nampt, Myo9b, Ccin,
Zfp518b, Pole4, Katnip, Fbxo5, Atr, Csf1, Phactr1, C1qa, Dnah7a, Snapc3, Nrxn3, Pax7, Slc43a2, Ovca2, Zbbx, Qtgal, Ermardl1, Tesk1, Ankef1, Vti1a, Nlk, Gm20521, Gpatch2l, Reck, Dnajc2,
Xrn2, Ppm1b, Pura, Srebf2, Ppp1r13l, Pdzrn3, Smim10l1, Tssc4, Ccdc57, Lcorl, Zfp758, Top6bl, Cep55, Smarca5, Zfp383, Cacnb1, Phrf1, Prune2, Gm27029, Slc33a2, Nfrkb, Exoc7, Lman2, Rnf141, Slc25a1,
Acot1, Zfp422, Kctd9, Fzr1, Stim1, Relch, Cpeb2, Ubxn6, Gm29394, Ctc1, Klhl11, Uck2, Nipsnap2, Homez, Romo1, Zhx3, Cdan1, Scamp3, Mtco1, Ipcef1, Smim14, Gpbp1, Bag1, Txlnb, Pip4p1,
Zmym4, Cherp, Epm2aip1, Mocs3, Gen1, Ermardl2, Arl1, Fgf15, Ptch1, Pnpla8, Mylip, Mttp, Inpp5f, Pum3, Rcan1, Ephb3, Tbc1d16, Dcaf17, Rnf31, Lin28b, Tfap4, Trir, Slc37a3, Rad23b, Stmn4,
Gtf2h2, Rnf111, Lsr, Palmd, Fam220a, Nat8f1, Dcaf11, Sltm, Olfml2b, Zfp989, Scube2, Acot7, Plk2, Pten, Lrrc41, Amdhd2, Wdr5, B3glct, Gpsm2, Pdk2, Rab36, Hnrnph1, Btd, Ap2s1, Tra2b,
Rack1, Cep76, Dhx32, Xpa, Kyat1, Dclre1c, Prr5l, Inka2, Pigm, Pik3ca, Pelp1, Fbxo36, Rbbp5, Hmx2, Gm20422, Cox5b, Kbtbd6, Gm9925, Mrpl34, Rnf166, Slc25a26, Rps6ka6, Smarcd2, Cops6, Sf3a2,
Tbc1d7, Rbmx2, Tomm22, Ncoa7, Traf6, Rhobtb3, Fbxo7, Kcnq3, Bbs10, Mpc2, Tra2a, BC048562, Ift20, Cdc26, Rars2, Ptpn1, Gmppa, Sh2b1, Syvn1, Camsap2, Vgll4, Tmem191, Vps37b, Thoc1, Rpl13,
Calm2, Mrpl44, Calr3, Lnx2, Pax3, Cfap97d2, Qsox1, Vezt, Rnf185, Elmod3, Diaph3, Rnf19b, Tkt, Alk, Samd4, Fastkd1, Tmem70, Ptpro, Myo10, Ppil4, Ccna2, Dnai4, Pbld2, Zswim2, Map7d1,
Dcaf10, Kbtbd8, Nova2, Ticrr, Irak2, Slc5a6, Znrd2, Hmmr, Zfp763, Kctd18, Nt5c, Vps45, Sbno2, Pyroxd1, Gtf2b, Atp6v1e1, Rhpn1, Ovol3, Clptm1l, Dbil5, Actl6b, Sertad1, Adgrb2, Tecr, Mtus1,
Zfp563, Nudt9, Tatdn3, Pagr1b, Zfp12, Map2k1, Sipa1l1, Epb41, Hilpda, Mtnd6, Ice1, Aacs, P2rx4, Atp13a1, Ppp1r35, Or6b1, Lsm4, Shroom3, H2bc4, Dazap2, Ate1, Ier2, Fam131a, Phactr4, Nfatc4,
Pbrm1, Polr1c, Lysmd4, Get1, Hirip3, Aurkaip1, Vps18, Bend3, Akr1e1, Hnrnpc, Nsfl1c, Ubn1, Esf1, Trmt1l, Pex11b, Tmtc3, Ppp1r15a, Rabl2, Plpp7, H3c1, Slc6a20a, Gm10160, Slc25a44, Abhd4, Socs4,
Glud1, P2rx6, Traf5, Bdh2, Mpp7, Stxbp3, Sec23b, Kif3a, Rrp1b, Cdk8, Gm10964, Eapp, Bpifb4, Cttnbp2, Mrpl14, Mogs, Mcrs1, Otub1, Dpysl5, Gsdme, Cfap298, Anapc1, Hspbap1, Hspa12a, Macrod1,
Zbtb26, Tada1, Dhx30, Exosc4, Ago2, Aqp3, Vangl1, Arl9, Atp6v1c1, Psma2, Zfp280d, Smad1, Hspe1, Atad2b, Mettl9, Ldb2, Foxp2, Taco1, Kctd5, Afp, Cklf, Rufy2, Zmynd11, Bola1, Dnajb1,
Mcm7, Dgat2, Gm28434, Jade1, Eif4h, Hgfac, Ddx1, Zfp608, Mtmr10, Pcdh15, Frmd4b, Pbk, Oxr1, Smad7, Gmds, Rsad1, Fam168a, Mgat4b, Npdc1, Zfp994, Pacsin3, Radil, Robo2, Rps11, Rbm33,
BB014433, Bcl7a, Ppp4r2, Tspyl4, Phox2b, Nova1, Vma22, Arid2, Ralgapa1, Leprot, Rora, Zfand4, Rpl8, Ripor2, Atp6v0c, Ndufa5, Kpna1, Srrm1, Rhbdl3, B4galt3, 4931422A03Rik, Taf5, Cdca7, Npm1, Myl6b,
Galnt1, Llgl2, Dmtf1, Mthfd2l, Gosr1, Rcor2, Blvra, Fkbp2, Axin2, Neurl4, Trmt9b, Prkab2, Zcwpw1, Gabrg1, Lypd1, Higd1a, Lrrc51, Mindy2, Adck5, Ints3, Eef2, Wrap73, Uggt1, Dock2, Sox4,
Mrm3, Ednrb, Arhgap35, 2310022A10Rik, Zhx2, Nup107, Taf7, Mtx1, Daxx, Nt5c2, Slc35f4, Sanbr, Jagn1, Slc35e2, Rpl5, Osbpl9, Smim33, Prss32, Fam222a, Aanat, Ina, Mier1, Gpc6, Slc26a7, Max,
Mre11a, Btbd3, Ubox5, Med17, Fam76b, Stil, Asph, Zfp27, Set, Washc1, Abcb6, Pcdha9, Wdr12, Zfp959, Zfyve16, Abca5, Ngf, Uggt2, Srrm4, Gm10715, Osbpl2, Gnat3, Zfp512, Csrnp3, Tmem209,
Rnf103, Or6x1, Rmc1, Rsph6a, Msto1, Mus81, Tbc1d24, Trmt6, Psmd5, Hnrnpdl, Dkk1, Epb41l1, Cpeb4, Rps15a, Mkln1, Rabgef1, Prpf31, Hibadh, Snrpa, Smim11, Zfp36l1, Wapl, Pcdhb19, Klhl3, Golga4,
Acsm5, Ube2e2, Slx1b, Gpr151, Rrm1, Atp13a4, 5530401A14Rik, Zc3hav1, Rnft1, Mitd1, Lbh, Rpl9, Pcdhb9, Pabpc4l, Plaa, Eloa, Xlr3b, Fzd3, Txndc9, Ccar1, Tmed2, Tcaf3, Mad1l1, Agpat5, Sema3a,
Ctdspl, Ccn2, Rictor, Ggn, Plpp6, Zfp874b, Vps13d, Ppip5k2, Mmachc, Zzz3, Tmcc1, Sp1, Hnrnph3, Luc7l2, Pttg1ip, Zfp326, Ccz1, Atg5, Ccnyl1, Atrnl1, Ntn3, Psmc4, Tox, Ubxn4, H2bc22,
Hnrnpa3, Itga8, Ube2m, Zfp141, Eogt, Tmbim6, Lpcat4, Pdia3, Pla2g15, Kcnk13, Frat2, Cnppd1, Slc38a6, Tbl2, Arhgef18, Hycc2, Rab5a, Cdcp2, Slc25a14, Fyn, Fam117a, Rflna, Katnbl1, H2bc14, Gsto1,
Zfp207, Tbl1x, Pxn, Sgk1, Rbfox2, Cadm1, Nsmce1, Sdk1, Cdk14, Cnn3, Mob2, Fundc2, Brip1, Vmac, Rflnb, Epha5, Hus1, Birc6, Zfp810, Ptbp2, Syt11, Zfp692, Meak7, Acsbg1, Mboat2,
Tcf7l2, Lsm8, Swsap1, Pik3c2a, Cage1, Utp23, Tmem121b, Atf2, Ighv1-39, Adamts6, Coro1a, Septin9, Shprh, Ube2i, Cops4, Pef1, Pdha1, Ctps1, Slc25a16, Pdcd11, Ndufs4, Tctn3, Coro7, Map3k12, Osbpl5,
Zfp277, Golga1, Ppp1r3e, Gabpa, Zfp426, Ppdpf, Tha1, Slc45a4, Zfp566, Tprn, Rida, Wbp2, Gfap, Srpra, Rag2, Ctbs, Ap4s1, Abhd17b, Cpne9, Fchsd1, Kif2a, Csde1, Clasrp, Gxylt1, Kif6,
Spata13, Tatdn2, Wdr35, Swt1, Luzp1, Sptssa, Gm10644, Rnf8, Rita1, Pip4k2b, Plagl1, Clybl, Pcdh9, Rtf1, Gna11, Catip, Hira, Trp53, Zfp51, Ccdc13, Tfap2b, Tent2, Lhx6, Rad51b, Gli2,
Mta2, Cdc25a, Astn1, Ifnar1, Chi3l1, Exosc2, Tmem44, Klf16, Parva, Bscl2, Ptpdc1, Epc1, Insm2, Kif2c, H2aj, Eif3f, Psd3, Iffo1, Pdlim5, Plekha6, Boll, Alg10, Snupn, Myh13, Exosc7,
Spdl1, Psip1, Snap25, Irgq, Rps6kc1, Asb1, G3bp1, H3c2, Gtf3c6, N4bp1, Casp2, Wipi1, Pet100, Hist1h2ap, Bdp1, Iqsec1, Trmt10a, Relb, Plp2, H2-Eb1, Prkci, Rrn3, Aatf, Stk25, Itpkc,
Gramd2b, Sorbs2, Fip1l1, Cox20, Gm14410, Dnajc3, Fut10, Rab2a, Ighv1-54, Cpeb1, Noc2l, Tceal8, Trim45, Igkv9-124, Lsm14b, Atp2a2, Adam29, Ubald2, Cnot12, Cpeb3, Acp2, Fignl1, Tmem67, Insig1, Gm10203,
Chd4, Gm11627, Trappc6b, Fzd8, Rpl7, Atp6v0b, Rmdn3, Tsen15, Pik3c2b, Rpl34, Slf1, Ctdnep1, H2ac18, Psmg3, Cspg5, Cdk4, Gpatch8, Mtmr6, Pla2g2e, Fgfr2, Gap43, Nabp2, Alg8, Auts2, Cmas,
Agfg1, Pabpc1, Rara, Rab28, Foxred1, Scfd2, Vim, Mcm6, Ephb4, Pphln1, Eif3d, Maco1, Snx1, Ncoa5, Mup5, Ftsj3, Capzb, Dctn6, Mylk, Mast2, Rex1bd, Rab1a, Slc25a4, Sergef, Hpgds,
Smarcal1, Snf8, Chid1, Mast4, Prickle2, Mpnd, Utp4, Smarcd1, Ndufb2, Zfp408, Pgls, Pgap4, Smyd3, Gm10941, Raph1, Zmym3, Nagk, Igf2bp3, Fhod3, Gtf2ird1, Plxna1, Nfs1, Zfp1007, Auh, Tbc1d1,
Mrpl36, Stx16, Vti1b, Pbld1, Heatr3, Shf, Parp6, Ube2j1, Pcnx4, Gda, Rpl37, Ppp2r3a, Fndc3b, Kif14, Ptch2, Ap3d1, Mlf1, Erlin1, Marcksl1, Rfx1, Mgp, Tfg, Or6k6, Frmd5, Pip5k1a,
Ldah, Pals2, Cfap20, Gm266, Rimklb, Ndufaf1, Rpl21, Slc22a23, Gpkow, Serpine2, Ddx56, Pim2, Cipc, Rnf146, Fyttd1, Zswim3, Ccdc85b, Dcc, Phgdh, Phlda1, Abcg2, Mphosph9, C2cd5, Thrap3, Pias4,
Edaradd, Dact3, Hagh, Ptpra, Thumpd2, Cert1, Gm10778, Gm20458, Tmem79, Pik3r2, Kcnj16, Sec14l2, Pkd2l1, Gfm2, Sh2d2a, Dixdc1, Lss, Drc8, Art5, Zfp62, Srrt, Bspry, Sfrp2, Dnlz, Pcdha7,
Mrpl30, Ddx47, Scn3a, Clec2d, Pcgf5, Trabd, Selenok, Hsdl2, Sema5b, Eif4g3, Gtf2e1, Zfp61, Ascl4, Fndc7, Cabin1, Fam124a, Sumf2, Srxn1, Krtap19-2, Ttc3, Nup205, Fam149b, Trmt44, Mrps17, Ro60,
Mgat4c, Pdxdc1, Igf2, Prima1, Oxa1l, Maskbp3, Tmsb10, Spryd4, Fbxl15, Pam, Fam227a, Traj33, Mad2l1, Wsb1, Cdc42se1, Tmem109, Mpdu1, Irf3, Sdc1, Rmdn1, Mtfmt, Nf2, Fam222b, Tet1, Bcar3,
Rad52, Timm9, Dolpp1, Smndc1, Mtpap, Ints1

Transcription factor: Pou3f2 (POU domain, class 3, transcription factor 2)
